# regulation of epidermal growth factor receptor signaling pathway (GO:0042058)

Organism: Homo sapiens
Source: miEAA, GO Annotations indirect mature

microRNAs (117):
- hsa-let-7a-5p
- hsa-let-7b-5p
- hsa-let-7c-5p
- hsa-let-7d-5p
- hsa-let-7e-5p
- hsa-let-7f-5p
- hsa-let-7g-5p
- hsa-let-7i-5p
- hsa-miR-1-3p
- hsa-miR-1224-3p
- hsa-miR-1225-3p
- hsa-miR-124-3p
- hsa-miR-1266-3p
- hsa-miR-1277-5p
- hsa-miR-155-5p
- hsa-miR-17-5p
- hsa-miR-181a-5p
- hsa-miR-190a-3p
- hsa-miR-194-5p
- hsa-miR-200b-3p
- hsa-miR-218-1-3p
- hsa-miR-2276-5p
- hsa-miR-2355-3p
- hsa-miR-23b-3p
- hsa-miR-2467-3p
- hsa-miR-26a-2-3p
- hsa-miR-26a-5p
- hsa-miR-3074-5p
- hsa-miR-31-3p
- hsa-miR-3125
- hsa-miR-3150b-3p
- hsa-miR-3156-3p
- hsa-miR-3179
- hsa-miR-3202
- hsa-miR-329-3p
- hsa-miR-335-5p
- hsa-miR-33a-5p
- hsa-miR-33b-5p
- hsa-miR-362-3p
- hsa-miR-3622b-5p
- hsa-miR-367-5p
- hsa-miR-3680-3p
- hsa-miR-3692-5p
- hsa-miR-375-3p
- hsa-miR-3909
- hsa-miR-3916
- hsa-miR-3941
- hsa-miR-4253
- hsa-miR-4257
- hsa-miR-4266
- hsa-miR-4269
- hsa-miR-4301
- hsa-miR-4307
- hsa-miR-4326
- hsa-miR-4330
- hsa-miR-4436b-3p
- hsa-miR-4458
- hsa-miR-4464
- hsa-miR-4469
- hsa-miR-4476
- hsa-miR-4500
- hsa-miR-450b-5p
- hsa-miR-4632-5p
- hsa-miR-4635
- hsa-miR-4666a-5p
- hsa-miR-4686
- hsa-miR-4688
- hsa-miR-4691-5p
- hsa-miR-4695-5p
- hsa-miR-4779
- hsa-miR-4784
- hsa-miR-4789-3p
- hsa-miR-4789-5p
- hsa-miR-494-3p
- hsa-miR-500b-3p
- hsa-miR-5011-5p
- hsa-miR-507
- hsa-miR-557
- hsa-miR-5582-5p
- hsa-miR-5585-3p
- hsa-miR-5589-3p
- hsa-miR-576-5p
- hsa-miR-582-3p
- hsa-miR-583
- hsa-miR-599
- hsa-miR-603
- hsa-miR-607
- hsa-miR-6071
- hsa-miR-615-3p
- hsa-miR-642a-5p
- hsa-miR-6507-5p
- hsa-miR-6715b-5p
- hsa-miR-6735-5p
- hsa-miR-6740-3p
- hsa-miR-6743-5p
- hsa-miR-6749-3p
- hsa-miR-676-3p
- hsa-miR-6768-5p
- hsa-miR-6784-3p
- hsa-miR-6792-3p
- hsa-miR-6800-3p
- hsa-miR-6852-3p
- hsa-miR-6859-5p
- hsa-miR-6862-3p
- hsa-miR-6862-5p
- hsa-miR-6876-5p
- hsa-miR-6879-5p
- hsa-miR-6882-3p
- hsa-miR-6892-3p
- hsa-miR-7-5p
- hsa-miR-7152-5p
- hsa-miR-765
- hsa-miR-7843-5p
- hsa-miR-8485
- hsa-miR-877-3p
- hsa-miR-93-3p
- hsa-miR-98-5p
